Organism: Gallus gallus
Source: Gene Ontology annotations
Aspect: biological process
Evidence codes: IBA biological aspect of ancestor; IDA direct assay; IEA electronic annotation; ISS sequence or structural similarity

Genes annotated directly (8):
- COMMD1 (copper metabolism domain containing 1): involved in, IBA; IEA
- C1orf106 (C1orf106 homolog): involved in, IBA; IEA
- CRY1 (cryptochrome circadian regulator 1): involved in, ISS
- FANCI (Fanconi anemia complementation group I): involved in, IBA | acts upstream of or within, IDA PMID:18931676
- BIRC2 (baculoviral IAP repeat containing 2): involved in, IBA
- BIRC7 (baculoviral IAP repeat containing 7): involved in, IBA
- FBXO33 (F-box protein 33): involved in, IBA
- BIRC8 (baculoviral IAP repeat containing 8): involved in, IBA; IEA

Genes annotated directly: involved in, IEA (22):
- LAPTM5 (lysosomal protein transmembrane 5)
- CAV1 (caveolin 1)
- PRICKLE1 (prickle planar cell polarity protein 1)
- PAXIP1 (PAX interacting protein 1)
- UBE3A (ubiquitin protein ligase E3A)
- FBXW7 (F-box and WD repeat domain containing 7)
- WFS1 (wolframin ER transmembrane glycoprotein)
- MYCBP2 (MYC binding protein 2, E3 ubiquitin protein ligase)
- AXIN1 (axin 1)
- CUL3 (cullin 3)
- SENP2 (SUMO specific peptidase 2)
- FAM107A (family with sequence similarity 107 member A)
- STUB1 (STIP1 homology and U-box containing protein 1)
- AMER1 (APC membrane recruitment protein 1)
- PSMD10 (proteasome 26S subunit, non-ATPase 10)
- CDK5RAP3 (CDK5 regulatory subunit associated protein 3)
- TBC1D7 (TBC1 domain family member 7)
- HSPA5 (heat shock 70kDa protein 5 (glucose-regulated protein, 78kDa))
- SPRTN (SprT-like N-terminal domain)
- LRRK2 (leucine rich repeat kinase 2)
- UBQLN1 (ubiquilin 1)
- HDAC3 (histone deacetylase 3)

Further genes annotated to more specific terms (10):
- BMI1 (BMI1 proto-oncogene, polycomb ring finger)
- FANCM (Fanconi anemia complementation group M)
- KCTD10 (potassium channel tetramerization domain containing 10)
- MTA1 (metastasis associated 1)
- PARK2 (parkin RBR E3 ubiquitin protein ligase)
- PDCD6 (programmed cell death 6)
- PEF1 (penta-EF-hand domain containing 1)
- PTPN22 (protein tyrosine phosphatase non-receptor type 22)
- RBX1 (ring-box 1)
- SPSB4 (splA/ryanodine receptor domain and SOCS box containing 4)

GO term: positive regulation of protein ubiquitination
Any process that activates or increases the frequency, rate or extent of the addition of ubiquitin groups to a protein.
Identifier: GO:0031398
Synonyms: up regulation of protein ubiquitination; up-regulation of protein ubiquitination; upregulation of protein ubiquitination
Parent terms: is a regulation of protein ubiquitination; is a positive regulation of protein modification by small protein conjugation or removal
Regulates: positively regulates protein ubiquitination
Child terms with annotated genes: positive regulation of ubiquitin-protein transferase activity (1); positive regulation of protein autoubiquitination (3); positive regulation of protein monoubiquitination (3); positive regulation of protein polyubiquitination (6)
